GO term: arachidonate 12(S)-lipoxygenase activity
Species: Bos taurus
Database: Gene Ontology annotations
Description: Catalysis of the reaction: arachidonate + O2 = (5Z,8Z,10E,12S,14Z)-12-hydroperoxyicosa-5,8,10,14-tetraenoate.
Identifier: GO:0004052
Parent terms: is a oxidoreductase activity, acting on single donors with incorporation of molecular oxygen, incorporation of two atoms of oxygen
Aspect: molecular function
Evidence codes: IBA biological aspect of ancestor; IDA direct assay; IEA electronic annotation

Genes annotated directly (3):
- ALOX12B (arachidonate 12-lipoxygenase, 12R type): enables, IBA; IEA
- ALOX15 (arachidonate 15-lipoxygenase): enables, IDA PMID:1539676; IEA; IBA
- ALOX12 (arachidonate 12-lipoxygenase, 12S type): enables, IEA; IBA

Genes annotated directly: enables, IEA (4):
ALOX12E ALOX15B ALOX5 ALOXE3
